# Congenital Cataract

Organism: Homo sapiens
Source: Harmonizome dataset DisGeNET Gene-Disease Associations
Set type: disease
Association: gene-disease associations curated from genetic association studies
Measurement: genetic association by data aggregation from genome-wide association and other genetic association studies

A congenital cataract. (Human Phenotype Ontology, HP_0000519)

Genes (97):
MEIS2, SMARCAL1, SIX6, CRYBA2, GALK1, SORD, TUBA1A, IL3, CRYL1, PTEN, CRYBB2, PRX, PAX6, GJB2, BANF1, TMEM70, CRYGS, CRYGC, PEX5, LSS, CRYGB, CRYBB3, RAB3GAP2, CDK5RAP2, PEX11B,
BCOR, PHF6, CRYAB, GJA8, ARID1B, VIM, CYP27A1, PYURF, HSF4, LOC102724652, EYA1, EPHA2, PITX3, ERN1, HSPA5, BMP4, MIP, INPP5K, BFSP2, GCNT2, IL2RG, SLC33A1, FYCO1, TMEM114, MIPEP,
STX3, TGFB1, OCRL, GJA3, NECTIN3, CRYGA, TGFB2, JAM3, TDRD7, ACP1, SIPA1L3, CRYAA, CRYBA1, PSMC3, PRG4, BFSP1, NHS, RAB3GAP1, MAF, GEMIN4, CRYZ, VEGFA, OPA1, GPC5, TFAP2A,
HP, AGK, TUBB, DMD, COL4A1, FRMD7, PXDN, LIM2, MFAP2, FOXE3, CRYBA4, CRYGD, SPRY2, MFN2, COL4A5, CLRN1, ATF4, MYH9, CRYBB1, ZRANB3, ALDH7A1, RGS6

Link: https://www.disgenet.org/browser/0/1/0/C0009691
